GO term: nickel cation transmembrane transport
Species: Macaca mulatta
Database: Gene Ontology annotations
Description: The directed movement of nickel (Ni) cations across a membrane by means of some agent such as a transporter or pore.
Identifier: GO:0035444
Synonyms: nickel cation membrane transport
Parent terms: is a nickel cation transport; is a monoatomic cation transmembrane transport
Aspect: biological process
Evidence codes: IEA electronic annotation

Genes annotated directly (1):
- SLC11A2 (solute carrier family 11 member 2): involved in, IEA
